Set: PMC10891274__F1
Species: Homo sapiens
Database: Harmonizome dataset PFOCR Pathway Figure Associations 2024
Description: YAP/TAZ activity is tightly regulated via Hippo signaling (Pathway Figure Optical Character Recognition, )
Study: PMC10891274
Link: https://pfocr.wikipathways.org/figures/PMC10891274__F1.html
Set type: pathway
Association: protein-pathway associations extracted from figures in published literature
Measurement: association by literature curation

Genes (10):
BPI, LATS1, LATS2, MOB1A, MOB1B, MST1, TEAD1, TEAD2, TEAD3, TEAD4
